Organism: Mus musculus
Source: Mouse Genome Informatics, Mammalian Phenotype annotations of single-gene genotypes

Genes whose perturbation gives this phenotype (1):
- Mctp1 (multiple C2 domains, transmembrane 1): Mctp1<dwnd>/Mctp1<dwnd> PMID:30217595

Phenotype: fused vestibular saccule and utricle
union of the saccule and utricle of the inner ear vestibule into one structure
Identifier: MP:0013911
Synonyms: fusion of saccule and utricle; utrico-saccular fusion
Parent terms: is a abnormal vestibular saccule morphology
